# autosomal recessive disease

Organism: Drosophila melanogaster
Source: Alliance of Genome Resources disease annotations
Further genes annotated only to more specific terms: 1889
Evidence codes: IEA electronic annotation

An autosomal genetic disease that is characterized by the presence of two mutated copies of the gene, both of which must be present in order for the disease or trait to develop.

Associated genes (2):
- Prestin (prestin): implicated via orthology, IEA based on SLC26A1 (Hsa)
- Paics (PAICS bifunctional enzyme): implicated via orthology, IEA based on PAICS (Hsa)

Identifier: DOID:0050737
Parent terms: is a autosomal genetic disease
Child terms with annotated genes: bradyopsia (1); xeroderma pigmentosum (9); Usher syndrome (11); mucosulfatidosis (1); Gitelman syndrome (5); Antley-Bixler syndrome with disordered steroidogenesis (1); Donohue syndrome (1); adult spinal muscular atrophy (1); intermediate spinal muscular atrophy (1); proteasome-associated autoinflammatory syndrome 1 (3); Walker-Warburg syndrome (7); autosomal recessive nonsyndromic deafness (54); Seckel syndrome (11); Senior-Loken syndrome (4); cranioectodermal dysplasia (6); glycogen storage disease XV (1); congenital generalized lipodystrophy (6); muscular dystrophy-dystroglycanopathy type B1 (7); triple-A syndrome (2); acheiropody (1); acrocapitofemoral dysplasia (1); oculocutaneous albinism (34); alopecia universalis (1); atransferrinemia (3); Bjornstad syndrome (1); Athabaskan brainstem dysgenesis syndrome (1); Bowen-Conradi syndrome (1); 3-methylcrotonyl-CoA carboxylase deficiency (2); ARC syndrome (2); choreaacanthocytosis (1); rapadilino syndrome (1); hydrolethalus syndrome (2); peroxisomal acyl-CoA oxidase deficiency (4); Ehlers-Danlos syndrome spondylodysplastic type 2 (1); Kahrizi syndrome (1); spondyloepimetaphyseal dysplasia, Pakistani type (1); temtamy preaxial brachydactyly syndrome (1); urofacial syndrome (2); Perrault syndrome (7); infantile cerebellar-retinal degeneration (2); Troyer syndrome (1); spastic ataxia 2 (1); spastic ataxia 3 (1); spastic ataxia 4 (1); spastic ataxia 5 (1); autosomal recessive cerebellar ataxia (61); congenital dyserythropoietic anemia type IIIb (2); congenital nonspherocytic hemolytic anemia 3 (1); congenital nonspherocytic hemolytic anemia 4 (1); congenital nonspherocytic hemolytic anemia 5 (3); congenital nonspherocytic hemolytic anemia 8 (1); visceral heterotaxy 9 (1); visceral heterotaxy 10 (1); visceral heterotaxy 11 (1); autosomal recessive axonal Charcot-Marie-Tooth disease with vocal cord paresis (1); infantile-onset myofibrillar myopathy 12 with cardiomyopathy (1); congenital disorder of glycosylation type IIbb (1); congenital disorder of glycosylation type IIt (1); congenital disorder of glycosylation type IIv (1); congenital disorder of glycosylation type IIy (1)
